Disease: Butterfly vertebrae
Species: Homo sapiens
Database: DisGeNET, all sources
UMLS: C1844752
Class: Congenital Abnormality

Score 0.1 to 0.3 (13):
CLCNKB, SIX6, RAP1A, RAP1B, SOX2, SOX5, TBX6, KDM6A, KMT2D, COG1, HAAO, ALG12, RIPPLY2
